Transcription factor: ZNF76 (zinc finger protein 76)
Species: Homo sapiens
Database: ChEA3 tissue library, all tissues
Content: genes co-expressed with the factor in samples of this tissue

Co-expressed genes (300):
RNF123 ADAMTS7P1 CHMP7 LRRC14 MAF1 MAN2C1 NCAPH2 DPP7 LMF1 PRB2 AP1G2 TAFAZZIN CLASRP RP11-403I13.10 LENG8 SPATA16 AC006987.4 FASTK ANAPC2 ACADVL CENPT NDUFV1 UNC13D TMEM259 FLOT1
PKN1 ARHGEF1 JADE2 TAF1C RXRB FAM193B BOP1 DCAF15 HSF1 TUBGCP3 BCL7B LMF2 TCEA2 WDR6 EML3 PPP1R12C MBD1 ALG12 CXXC1 CTDSP1 CLCN7 SH2B1 ARHGAP4 TMC6 RUSF1
AMDHD2 ULK3 CHERP LRCH4 EXOC7 TYK2 TMEM63A HDAC10 AUP1 ATP13A1 TRABD MLLT6 PCED1A RASAL3 ARHGAP9 XAB2 PIK3IP1 WASH3P GAK CDC37 INO80E CCDC22 CMTR1 AKAP8L ZNF768
KAT2A SNRNP70 DENND4B RP11-514P8.6 RASGRP2 DCAF8 SGSM3 SUN2 DUS3L KLHDC3 CYTH1 RALY WASH7P PREB DEPTOR ATP2A3 TRAPPC14 WASH2P KEAP1 NPEPL1 GSTK1 RP11-22B23.1 SLC29A2 ACAP1 ARHGAP27
NR1H2 DNM2 MAPKAPK3 COQ8A NPIPB3 GRK2 RGL2 HGS REXO1 WDTC1 CRTC2 SLC41A3 ZMIZ2 ABHD17AP1 INPPL1 MCRS1 SIN3B CIC ARAF PPP6R2 PHF12 DDX54 BABAM1 ARFIP2 NOP53
STAT6 OGDH BTBD2 ZNF865 RHOT2 RP11-343C2.11 ABCA7 FHIP2B MIB2 TMEM94 ATXN2L IPO13 MEN1 C6orf89 NDOR1 SCAP SF1 TLE5 RASSF1 CCDC69 AMPD2 IDH2 SKIC2 SRRM2 PPP5C
TMC8 PPP6R1 SHARPIN VPS51 RBM33 ARFGAP1 NADSYN1 PLGRKT CNOT3 ARHGAP45 MAPK8IP3 STX16 GPT TOP3B CSNK1G2 FAM53B TPCN1 SBF1 SLC29A1 ZNF592 APBB3 CARMIL2 RP11-705C15.2 PNPLA6 SMARCB1
TMEM175 ANXA11 MAU2 CTAGE14P PFKL TNFRSF14 PAN2 DYRK1B ACSS1 DGKZ SYVN1 MTARC2 DXO SMG5 DMAP1 TAOK2 RAB11B TNK2 PILRB RAB1B GAMT MYO18A FBRS PSMD3 TRMT2A
TRPC4AP DHX38 MTMR8 USF2 GPAA1 SRSF5 CORO7 INTS1 ENGASE TCF25 SH3GLB2 KMT2B HCFC1 PNPLA7 PLEKHM2 CYC1 GPS1 NBEAL2 FHIP1B TOMM34 FLII TUBGCP6 DCTD ACADS TMEM184B
SMIM2 ATG4B CPSF1 ACY3 BAG6 GNGT2 MTG1 CABIN1 RP11-274B21.4 MAST2 EHBP1L1 TWF2 TRMT1 PKD1P1 CCAR2 PRR14 SYMPK SF3A2 DGKA RASA3 RSAD1 KATNB1 BCKDK RNF166 LIMD2
EEF1D MFNG SNX17 IRF3 STAT5B PLA2G6 CIRBP SLC2A4RG MAP3K3 SYTL1 AZIN2 FAAP100 ARMH1 UBA1 FBXL6 RP11-57A24.2 MEF2D BARHL1 SRCAP ARHGEF18 CNNM3 C1orf159 RSU1P1 RNF44 CICP14
ZAP70 DNHD1 SH3RF3 AP5Z1 STING1 DGCR2 SIPA1 PLCB2 RASA4 CSK ROM1 GLI4 SDHA PRMT2IP MED15 ZFAND2B SAP25 TSC2 ATP6V1E2 CACNA1I HDAC1 ZNF707 RNF167 RAD23A TAPBPL
